CCDC91
Homo sapiens, miEAA, NPInter mature

microRNAs (30):
hsa-miR-127-3p hsa-miR-4275 hsa-miR-488-3p hsa-miR-526b-3p hsa-miR-509-3-5p hsa-miR-98-5p hsa-miR-298 hsa-miR-3174 hsa-miR-609 hsa-miR-515-3p hsa-miR-744-3p hsa-miR-199a-3p hsa-miR-17-3p hsa-miR-33b-3p hsa-miR-409-3p hsa-miR-452-3p hsa-miR-586 hsa-miR-509-3p hsa-miR-577 hsa-miR-93-3p hsa-miR-3129-5p hsa-miR-199b-3p hsa-miR-20b-3p hsa-miR-653-5p hsa-miR-519e-3p
hsa-miR-106a-3p hsa-miR-106b-3p hsa-miR-519d-3p hsa-miR-2116-3p hsa-miR-138-2-3p
